Organism: Mus musculus
Source: Gene Ontology annotations
Aspect: biological process
Evidence codes: IEA electronic annotation; ISO sequence orthology; ISS sequence or structural similarity

Genes annotated directly (3):
- Ahr (aryl-hydrocarbon receptor): involved in, ISO
- Tspo (translocator protein): involved in, ISO; IEA
- Smo (smoothened, frizzled class receptor): involved in, ISS; IEA; ISO

Further genes annotated to more specific terms (9):
- Fap (fibroblast activation protein)
- Lats2 (large tumor suppressor 2)
- Ywhab (tyrosine 3-monooxygenase/tryptophan 5-monooxygenase activation protein, beta polypeptide)
- Stk3 (serine/threonine kinase 3)
- Nf2 (neurofibromin 2)
- Dach1 (dachshund family transcription factor 1)
- Pak1 (p21 (RAC1) activated kinase 1)
- Cdhr2 (cadherin-related family member 2)
- Srpx (sushi-repeat-containing protein)

GO term: contact inhibition
The series of events in which information about the density of cells in a population is received by direct cell-cell contact and is converted into a molecular signal, resulting in the cessation of cell growth or proliferation.
Identifier: GO:0060242
Parent terms: is a detection of cell density
Child terms with annotated genes: negative regulation of cell growth involved in contact inhibition (5); negative regulation of cell proliferation involved in contact inhibition (4)
